# protein K63-linked deubiquitination

Organism: Homo sapiens
Source: Harmonizome dataset GO Biological Process Annotations 2023
Set type: biological process
Association: gene-biological process associations from curated gene annotations
Measurement: association by literature curation

A protein deubiquitination process in which a K63-linked ubiquitin chain, i.e. a polymer of ubiquitin formed by linkages between lysine residues at position 63 of the ubiquitin monomers, is removed from a protein. (Gene Ontology, GO_0070536)

Genes (34):
- OTUD5 (OTU deubiquitinase 5)
- BABAM1 (BRISC and BRCA1 A complex member 1)
- USP27X (ubiquitin specific peptidase 27 X-linked)
- USP20 (ubiquitin specific peptidase 20)
- SHMT2 (serine hydroxymethyltransferase 2)
- TNFAIP3 (TNF alpha induced protein 3)
- OTUD4 (OTU deubiquitinase 4)
- OTUD1 (OTU deubiquitinase 1)
- BABAM2 (BRISC and BRCA1 A complex member 2)
- BRCA1 (BRCA1 DNA repair associated)
- YOD1 (YOD1 deubiquitinase)
- OTUD7A (OTU deubiquitinase 7A)
- STAMBPL1 (STAM binding protein like 1)
- MPND (MPN domain containing)
- BARD1 (BRCA1 associated RING domain 1)
- USP25 (ubiquitin specific peptidase 25)
- PSMD14 (proteasome 26S subunit, non-ATPase 14)
- ABRAXAS2 (abraxas 2, BRISC complex subunit)
- CYLD (CYLD lysine 63 deubiquitinase)
- USP8 (ubiquitin specific peptidase 8)
- UIMC1 (ubiquitin interaction motif containing 1)
- ATXN3 (ataxin 3)
- ABRAXAS1 (abraxas 1, BRCA1 A complex subunit)
- USP9X (ubiquitin specific peptidase 9 X-linked)
- SPATA2 (spermatogenesis associated 2)
- DEPDC1B (DEP domain containing 1B)
- USP13 (ubiquitin specific peptidase 13)
- USP50 (ubiquitin specific peptidase 50)
- OTUD7B (OTU deubiquitinase 7B)
- OTUB2 (OTU deubiquitinase, ubiquitin aldehyde binding 2)
- USP17L2 (ubiquitin specific peptidase 17 like family member 2)
- USP33 (ubiquitin specific peptidase 33)
- ZRANB1 (zinc finger RANBP2-type containing 1)
- STAMBP (STAM binding protein)

Link: http://amigo.geneontology.org/amigo/term/GO_0070536
